HIF1-alpha messenger RNA (HIF1A mRNA)
Therapeutic Target Database, clinical trial target

Gene: HIF1A
Synonyms: bHLHe78 (mRNA); Transcription factor HIF-1 (mRNA); PASD8 (mRNA); PAS domain-containing protein 8 (mRNA); Member of PAS protein 1 (mRNA); MOP1 (mRNA); Hypoxia-inducible transcription factor (HIF)-1 (mRNA); Hypoxia-inducible factor 1-alpha (mRNA); Hypoxia-inducible factor 1 (mRNA); Hypoxia inducible factor 1 (mRNA); HIF1-alpha (mRNA); HIF1 alpha (mRNA); HIF-1alpha (mRNA); HIF-1-alpha (mRNA); HIF-1 alpha (mRNA); Class E basic helix-loop-helix protein 78 (mRNA); Basic-helix-loop-helix-PAS protein MOP1 (mRNA); ARNT-interacting protein (mRNA); ARNT interacting protein (mRNA)
Class: mRNA target
Function: Under hypoxic conditions, activates the transcription of over 40 genes, including erythropoietin, glucose transporters, glycolytic enzymes, vascular endothelial growth factor, HILPDA, and other genes whose protein products increase oxygen delivery or facilitate metabolic adaptation to hypoxia. Plays an essential role in embryonic vascularization, tumor angiogenesis and pathophysiology of ischemic disease. Heterodimerizes with ARNT; heterodimer binds to core DNA sequence 5'-TACGTG-3' within the hypoxia response element (HRE) of target gene promoters. Activation requires recruitment of transcriptional coactivators such as CREBBP and EP300. Activity is enhanced by interaction with both, NCOA1 or NCOA2. Interaction with redox regulatory protein APEX seems to activate CTAD and potentiates activation by NCOA1 and CREBBP. Involved in the axonal distribution and transport of mitochondria in neurons during hypoxia. Functions as a master transcriptional regulator of the adaptive response to hypoxia.

Drugs by highest clinical status
Phase 2: PT2385 (inhibitor)
Investigative: ISIS 298697; ISIS 298744; ISIS 298746; ISIS 298745; ISIS 298743; ISIS 298702; ISIS 298700; ISIS 175510; ISIS 298699; ISIS 298712; ISIS 298711; ISIS 298701; (5-(1-benzyl-1H-indazol-3-yl)furan-2-yl)methanol (inhibitor)
